Gene set: Urologic Diseases
Species: Homo sapiens
Database: Harmonizome dataset CTD Gene-Disease Associations
Link: http://ctdbase.org/detail.go?type=disease&acc=MESH:D014570
Set type: disease
Association: gene-disease associations by manual literature curation
Measurement: association by literature curation

Genes (32):
- CYP3A4 (cytochrome P450 family 3 subfamily A member 4)
- ADRA1A (adrenoceptor alpha 1A)
- CASP3 (caspase 3)
- BAX (BCL2 associated X, apoptosis regulator)
- ABCB1 (ATP binding cassette subfamily B member 1)
- CYP1A1 (cytochrome P450 family 1 subfamily A member 1)
- ADRA1B (adrenoceptor alpha 1B)
- BCL2 (BCL2 apoptosis regulator)
- CYP2B6 (cytochrome P450 family 2 subfamily B member 6)
- IL1B (interleukin 1 beta)
- MAPK3 (mitogen-activated protein kinase 3)
- TP53 (tumor protein p53)
- MAPK1 (mitogen-activated protein kinase 1)
- SOD1 (superoxide dismutase 1)
- FSHB (follicle stimulating hormone subunit beta)
- VIM (vimentin)
- ADRA1D (adrenoceptor alpha 1D)
- IL2 (interleukin 2)
- GPX3 (glutathione peroxidase 3)
- VEGFA (vascular endothelial growth factor A)
- JUN (Jun proto-oncogene, AP-1 transcription factor subunit)
- CAT (catalase)
- NOS2 (nitric oxide synthase 2)
- GPX1 (glutathione peroxidase 1)
- CASP9 (caspase 9)
- CDKN1A (cyclin dependent kinase inhibitor 1A)
- NR1I2 (nuclear receptor subfamily 1 group I member 2)
- FOS (Fos proto-oncogene, AP-1 transcription factor subunit)
- HSPA5 (heat shock protein family A (Hsp70) member 5)
- VCAM1 (vascular cell adhesion molecule 1)
- TNF (tumor necrosis factor)
- PTGS2 (prostaglandin-endoperoxide synthase 2)
